TBPL1 (TATA-box binding protein like 1)
Homo sapiens, ChEA3 tissue library, muscle

Content: genes co-expressed with the factor in samples of this tissue

Co-expressed genes (300):
TMEM243 TXN SELENOF IFT52 CNIH1 ATP6V0E1 AP3S1 NAT1 C14orf119 SEC61B MBIP BUD31 SDF2 NUDT5 MEA1 MESD REXO2 RAB9A TVP23B TTC8 OAT IFT25 ANKRD13C-DT CEP15 RBM7
TMA16 CLP1 TXNDC12 TM2D2 IFI27L2 PDCD10 DYNLL1 GTF2B MED19 OSCP1 PSMG2 CASP6 TMEM14A NPC2 MINPP1 COQ10B SPTSSA OSTC TCEAL9 SUMO1 DERL2 CFAP36 CHMP5 SSR4 TMEM35B
ABRACL RGS10 ORMDL2 SLC35B3 SEC62 SF3B6 RAB11A TCTN3 TXNDC9 PDCL SSR2 DAD1 CETN2 DENND10 BNIP3L MED31 COMMD8 DNAJC8 SPA17 PDZD11 TMEM179B AGA SELENOM MCTS1 EIF5A2
MGST1 ERGIC3 RPS27L PSMD10 TAF9 ORC5 ARL3 ALG5 CSTB NRBF2 SERF2 TALDO1 ERP44 SWI5 GLMP GEMIN8 RPE CDK7 POC5 POLR2H ARFIP1 TMCO1 MAGOHB C8orf48 OST4
CENPS S100A11 DYNLT3 TMEM208 DGUOK ARPC3 BRIX1 MANBAL MPHOSPH6 SRP19 JKAMP SFT2D1 IFT43 LY96 RPP40 DPCD SPCS2 NUCB2 SNRPB2 ATOX1 C1GALT1C1 GSKIP CFAP300 YIPF5 RARS2
NMI SUMO2 FKBP7 MSL3B TAF1B POLR2K SLC35A1 PWP1 FAF2 ARL13B SNRPD2 SNX6 AZI2 HAUS1 METTL4 PLPP5 ATG12 TMSB4X IKBIP SEC61G CMKLR2 TMEM216 RWDD2A PBDC1 ATG3
ZUP1 LAPTM4A ARPC1A C11orf98 ADH5 FAM32A APOBEC3C TTC9C GOLT1B C5orf15 MYL12B BBS7 TMEM267 DUSP11 TAX1BP3 RBMX2 CKLF EXTL2 LZTFL1 RSU1 ARL6 SS18L2 UBLCP1 DYNLT2B ERH
PPIB SRI TBCA MED10 TXNDC17 POLR3C BRK1 VKORC1 HYLS1 FRG1 NMRAL1 CD9 ERLEC1 RABIF FAM229B ARF4 RAE1 PMM1 PSENEN COX7A2L CBR1 HPF1 VPS4B IFT20 TAF12
FKBP11 TGDS ALG2 SEC11A SEC23B TRMT112 EAPP CISD2 NIFK EEF1E1 GTF2H1 ZNF670 RPL15 TMEM17 ACTL6A ATP6AP2 ANKRD49 RPS12 MSANTD3 APRT C2orf76 FTL DNAJC25-GNG10 BBS12 DPAGT1
FAM114A1 MRPL17 KDELR3 NBDY LEPROT YPEL5 DCAF13 PSMA5 SNRPE RNF113A RGS20 METTL18 EDEM2 RPL26L1 COMMD6 RPS27A ANKRA2 SRP54 ALG8 CDR2 SCFD1 GNG10 POLR1C SLC25A14 S100A10
RPL31 RPS27 SNX2 RPL36 CFDP1 TMEM50A DYNLRB1 TOMM5 RPL19 KATNA1 SH3BGRL KYAT3 PPIL4 S100A6 POLR2G CHST7 LRR1 MAGOH NIP7 PRTFDC1 S100A3 ZNF222 RPL35A DRAM2 SFR1
SLC25A17 FRG1CP SMAGP FEZ1 AGTRAP SELENOS BCL10 RAB36 C1orf54 ARPC5 STT3A TEX30 DUSP12 NOL7 FKBPL S1PR2 SLC66A3 GLT8D2 RPS6 ELOF1 UXT PRDX4 BDH2 RBIS NANS
